microRNA set: flavonoid metabolic process (GO:0009812)
Species: Homo sapiens
Database: miEAA, GO Annotations indirect mature

microRNAs (143):
hsa-miR-1-3p, hsa-miR-1206, hsa-miR-124-3p, hsa-miR-1252-5p, hsa-miR-1253, hsa-miR-1265, hsa-miR-1272, hsa-miR-1277-5p, hsa-miR-1287-5p, hsa-miR-130b-5p, hsa-miR-135b-3p, hsa-miR-143-5p, hsa-miR-16-2-3p, hsa-miR-186-3p, hsa-miR-18a-3p, hsa-miR-190a-3p, hsa-miR-195-3p, hsa-miR-206, hsa-miR-211-3p, hsa-miR-2681-3p, hsa-miR-26b-5p, hsa-miR-302f, hsa-miR-30a-3p, hsa-miR-30d-3p, hsa-miR-30e-3p,
hsa-miR-3121-5p, hsa-miR-3125, hsa-miR-3134, hsa-miR-3135b, hsa-miR-3159, hsa-miR-3163, hsa-miR-3187-3p, hsa-miR-3190-3p, hsa-miR-331-5p, hsa-miR-335-3p, hsa-miR-339-5p, hsa-miR-340-5p, hsa-miR-3611, hsa-miR-3617-5p, hsa-miR-3622b-5p, hsa-miR-3662, hsa-miR-3668, hsa-miR-3674, hsa-miR-3682-5p, hsa-miR-3688-5p, hsa-miR-371a-5p, hsa-miR-371b-5p, hsa-miR-372-5p, hsa-miR-373-5p, hsa-miR-382-3p,
hsa-miR-3914, hsa-miR-3916, hsa-miR-3944-5p, hsa-miR-3977, hsa-miR-410-3p, hsa-miR-4266, hsa-miR-4270, hsa-miR-4289, hsa-miR-4302, hsa-miR-4318, hsa-miR-4433b-5p, hsa-miR-4434, hsa-miR-4436a, hsa-miR-4441, hsa-miR-4476, hsa-miR-4491, hsa-miR-450b-3p, hsa-miR-4516, hsa-miR-4529-5p, hsa-miR-4531, hsa-miR-4534, hsa-miR-4643, hsa-miR-4646-3p, hsa-miR-4657, hsa-miR-4678,
hsa-miR-4690-3p, hsa-miR-4693-5p, hsa-miR-4713-3p, hsa-miR-4735-5p, hsa-miR-4752, hsa-miR-4753-3p, hsa-miR-4764-5p, hsa-miR-4768-5p, hsa-miR-4802-3p, hsa-miR-490-5p, hsa-miR-491-3p, hsa-miR-493-5p, hsa-miR-5000-3p, hsa-miR-5011-5p, hsa-miR-506-5p, hsa-miR-513b-5p, hsa-miR-513c-5p, hsa-miR-514b-5p, hsa-miR-5191, hsa-miR-539-5p, hsa-miR-548as-3p, hsa-miR-5580-3p, hsa-miR-5681b, hsa-miR-5685, hsa-miR-5703,
hsa-miR-6077, hsa-miR-613, hsa-miR-616-5p, hsa-miR-624-3p, hsa-miR-631, hsa-miR-638, hsa-miR-641, hsa-miR-644a, hsa-miR-6509-5p, hsa-miR-6516-3p, hsa-miR-653-3p, hsa-miR-670-3p, hsa-miR-6754-5p, hsa-miR-6757-5p, hsa-miR-6771-3p, hsa-miR-6787-3p, hsa-miR-6809-3p, hsa-miR-6809-5p, hsa-miR-6818-3p, hsa-miR-6832-3p, hsa-miR-6833-3p, hsa-miR-6833-5p, hsa-miR-6847-3p, hsa-miR-6859-5p, hsa-miR-6861-5p,
hsa-miR-6876-5p, hsa-miR-6888-5p, hsa-miR-7-5p, hsa-miR-7154-5p, hsa-miR-7156-3p, hsa-miR-769-3p, hsa-miR-7845-5p, hsa-miR-7847-3p, hsa-miR-7849-3p, hsa-miR-7852-3p, hsa-miR-8060, hsa-miR-8082, hsa-miR-8083, hsa-miR-875-3p, hsa-miR-885-5p, hsa-miR-891a-3p, hsa-miR-892a, hsa-miR-96-3p
